Organism: Homo sapiens
Source: Enrichr library PhenGenI Association 2021
Set type: genes mapped to variants associated with a trait
Resource: https://www.ncbi.nlm.nih.gov/gap/phegeni

Genes (434):
ABCG2, ADAMTS2, ADARB2-AS1, ADCY3, ADCY9, ADRA2C, ALKAL2, ALPK1, ANO3, ANO6, ANXA1, ARG1, ARHGAP22, ARHGAP26, ARL2BPP8, ARRDC4, ASB3, ASIC2, ATG4D, B4GALT5, BAIAP2L2, BBX, BCAT1, BCDIN3D, BCDIN3D-AS1,
BCL6, BDNF, BDNF-AS, BMP2, BPESC1, BRINP2, BRINP3, CACHD1, CADM2, CAMK1G, CAPN8, CASC15, CASC20, CBY2, CCDC185, CCDC3, CCDC77, CCDC81, CCND3, CDCA7L, CDH4, CDH5, CDKN2D, CHRNA3, CICP17,
CLK4, CMYA5, COG2, COX6CP4, CPS1-IT1, CREB5, CRYGEP, CSMD1, CWC22, DCBLD1, DDX50P2, DGKG, DIS3L, DLGAP1, DMBX1, DNAH6, DNAJA1P4, DNAJC27, DNM3, DNMT3AP1, DYNLRB2, EEF1A1P20, EEF1A1P21, EEF1A1P35, EIF2S2P7,
EIF3LP1, ELK1P1, ELOVL4, ELSPBP1, EML6, EMX2, ENSAP2, EPAS1, ERC1, ERP29P1, ETS1, ETV5, EXT1, FAM169BP, FARS2, FAT1, FBN2, FBXL17, FBXO17, FBXO27, FBXO33, FENDRR, FERD3L, FHIT, FLJ45079,
FMN2, FOXP2, FPGT-TNNI3K, FRAS1, FRK, FTH1P5, FTLP19, FTO, FUCA1P1, GAD2, GAP43, GCKR, GDI2P2, GFRA2, GIPR, GLRA3, GNAT2, GPAM, GPR139, GPRC5B, GRAMD4, GRID1, GUSBP8, HLF, HNF4G,
HNRNPA1P31, HNRNPA1P56, HNRNPA3P1, HOXB-AS3, HOXB3, HOXB5, HS6ST3, IL22, IL26, INHBB, INO80D, INSYN1, ITPR3, KALRN, KC6, KCNJ9, KCNMA1, KCNMA1-AS1, KCNMB2, KCNS3, KCTD1, KHSRPP1, KIAA1217, KIRREL3-AS3, KRT18P54,
KRT8P21, LDB3, LEPR, LGR4, LHFPL3, LHX8, LINC00290, LINC00308, LINC00348, LINC00558, LINC00700, LINC00707, LINC00898, LINC00917, LINC00923, LINC00938, LINC00955, LINC01101, LINC01111, LINC01116, LINC01122, LINC01248, LINC01249, LINC01621, LINC02113,
LINC02880, LINGO2, LIPC, LOC101927592, LOC101927676, LOC101928551, LOC728095, LOC90768, LPP, LPP-AS2, LRATD2, LRFN5, LRRC31, LRRC4B, LRRFIP1, LY86-AS1, LYZL1, MACROD2, MAF, MAGI2, MAP2K5, MAPK6P2, MATN1, MC4R, MDFIC,
MDGA1, MEF2C, MEIS1-AS2, MESTP3, MGAT5, MGC34796, MIA2, MIR124-1HG, MIR205, MIR28, MIR31, MIR3201, MIR4311, MIR4316, MIR4425, MIR4431, MIR4462, MIR4510, MIR548AD, MIR548AG2, MIR5683, MIR5702, MIR597, MKNK1-AS1, MLN,
MMD, MN1, MROCKI, MRPL42, MRPL50P1, MRPL52, MRPS18CP3, MRPS33P4, MRPS36P2, MS4A3, MSC, MTCL1P1, MTMR7, MTND4P18, MTND5P17, MTND5P30, MTRNR2L7, MTX3, MYO3B, NALF1, NAMPTP1, NAT1, NCAM2, NCKAP5, NDE1P1,
NFIA, NINJ1, NKAIN2, NMTRL-TAA2-1, NPC1, NPVF, NPY, NR4A2, NRG4, NRP2, NRXN3, NTNG1, NYAP2, OR10AH1P, OR7E94P, OTUD1, OTUD7B, OXR1, P2RY2, PACS1, PALS2, PAX5, PCAT4, PCAT5, PCDH9,
PCGF3, PCMTD1, PGBD5, PHTF2, PIK3R1, PISRT1, PNPLA3, POC5, POLR1F, POM121L12, PPIAP24, PRDX4P1, PRF1, PRKCH, PRKN, PROX1-AS1, PTER, PTMA, PTPRD, PTPRT, PTPRU, RAB11FIP2, RABEP2, RALA, RAMP3,
RAP1BP3, RAPGEF5, RARB, RBAKDN, RBFOX3, RDH14, RFPL4AP5, RFTN1, RGS6, RIMKLBP2, RIT2, RMST, RNA5SP234, RNA5SP249, RNA5SP428, RNA5SP94, RNY5P4, ROR1, RORB, RPA3, RPL10P11, RPL12P17, RPL15P16, RPL15P22, RPL17P45,
RPL21P102, RPL21P67, RPL28P3, RPL28P4, RPL31P12, RPL31P13, RPL32P14, RPL32P17, RPL35AP28, RPL36AP21, RPL9P15, RPS10P16, RPS14P6, RPS15AP20, RPS17P5, RPS24P4, RPS27P10, RPS3AP49, RPS3AP9, RPS6P15, RPS9P3, RPSAP23, RPSAP35, RPTOR, S1PR5,
SAXO6, SCFD2, SCHLAP1, SCNN1A, SDCCAG8, SEC16B, SEPTIN2P1, SFMBT2, SH2B1, SHANK2, SIAH3, SINHCAFP2, SLC22A12, SLC25A5P2, SLC2A9, SLC44A5, SLC4A1APP2, SLC8A1, SLIT3, SOCS2-AS1, SOX2-OT, SOX5, SOX6, SPATA8, SPRY2,
SRGAP1, SRPK1, ST18, SUGP1, SUMO2P4, SVIL, SYF2, TBC1D21, TBCE, TCF4, TENM4, TEX44, TFAP2B, THAP12P9, TLE1, TMEM154, TMEM18, TMEM97P2, TNNI3K, TOM1L1, TPRG1, TRAM1L1, TRAPPC2P2, TRAPPC9, TRIM66,
TTC28, TTC28-AS1, UBA52P1, UBE2U, UBE2W, UGT1A1, UGT1A10, UGT1A3, UGT1A4, UGT1A5, UGT1A6, UGT1A7, UGT1A8, UGT1A9, UMAD1, UQCRHP3, VENTXP6, VIPR2, VN2R2P, VRK2, WNT9A, WWOX, YBX1P3, YTHDF2P1, YY1P1,
ZBTB44, ZC3H11B, ZFHX3, ZMAT3, ZNF248, ZNF608, ZNF646P1, ZSWIM5P3, ZZZ3

Gene set: Obesity
